GO term: lung vasculature development
Species: Danio rerio
Database: Gene Ontology annotations
Description: The biological process whose specific outcome is the progression of a lung vasculature from an initial condition to its mature state. This process begins with the formation of the lung vasculature and ends with the mature structure. The lung vasculature is composed of the tubule structures that carry blood or lymph in the lungs.
Identifier: GO:0060426
Synonyms: pulmonary vasculature development
Parent terms: is a vasculature development; part of lung development
Aspect: biological process
Evidence codes: ISS sequence or structural similarity

Genes annotated directly (1):
- tcf21 (transcription factor 21): involved in, ISS
